Phenotype: Thin eyebrow
Species: Homo sapiens
Database: Human Phenotype Ontology gene annotations
Description: Decreased diameter of eyebrow hairs.
Identifier: HP:0045074
Synonyms: Thin eyebrows
Parent terms: is a Aplasia/Hypoplasia of the eyebrow

Genes with this phenotype in their diseases (33):
- AASS (aminoadipate-semialdehyde synthase): Hyperlysinemia (ORPHA:2203, occasional)
- AEBP1 (AE binding protein 1): Ehlers-Danlos syndrome, classic-like, 2 (OMIM:618000)
- ASXL3 (ASXL transcriptional regulator 3): Bainbridge-Ropers syndrome (OMIM:615485, 1/4)
- ATP1A2 (ATPase Na+/K+ transporting subunit alpha 2): Alternating hemiplegia of childhood (ORPHA:2131, occasional)
- ATP1A3 (ATPase Na+/K+ transporting subunit alpha 3): Alternating hemiplegia of childhood (ORPHA:2131, occasional)
- BCL11B (BCL11 transcription factor B): intellectual developmental disorder with speech delay, dysmorphic facies, and t-cell abnormalities (OMIM:618092, 5/12)
- CACNA1A (calcium voltage-gated channel subunit alpha1 A): Alternating hemiplegia of childhood (ORPHA:2131, occasional)
- CCNK (cyclin K): intellectual developmental disorder with hypertelorism and distinctive facies (OMIM:618147, 4/4)
- CDC45 (cell division cycle 45): Meier-Gorlin syndrome 7 (OMIM:617063, 15/15)
- CRELD1 (CRELD disulfide isomerase 1): Jeffries-Lakhani neurodevelopmental syndrome (OMIM:620771, 1/18)
- DHX30 (DExH-box helicase 30): neurodevelopmental disorder with severe motor impairment and absent language (OMIM:617804, 1/12)
- EEFSEC (eukaryotic elongation factor, selenocysteine-tRNA specific): neurodevelopmental disorder with progressive spasticity and brain abnormalities (OMIM:621102, 1/1)
- EPS8L3 (EPS8 signaling adaptor L3): hypotrichosis 5 (OMIM:612841)
- KAT6A (lysine acetyltransferase 6A): autosomal dominant intellectual disability-craniofacial anomalies-cardiac defects syndrome (OMIM:616268, 3/5)
- KDM4B (lysine demethylase 4B): intellectual developmental disorder, autosomal dominant 65 (OMIM:619320, 1/9)
- KREMEN1 (kringle containing transmembrane protein 1): ectodermal dysplasia 13, hair/tooth type (OMIM:617392)
- MBTPS2 (membrane bound transcription factor peptidase, site 2): Ichthyosis follicularis-alopecia-photophobia syndrome (ORPHA:2273, frequent)
- MDGA2 (MAM domain containing glycosylphosphatidylinositol anchor 2): developmental and epileptic encephalopathy 122 (OMIM:621608, 5/8)
- MT-TL2 (mitochondrially encoded tRNA leucine 2 (CUN)): Alternating hemiplegia of childhood (ORPHA:2131, occasional)
- PEX1 (peroxisomal biogenesis factor 1): Deafness-enamel hypoplasia-nail defects syndrome (ORPHA:3220, very frequent)
- PEX6 (peroxisomal biogenesis factor 6): Deafness-enamel hypoplasia-nail defects syndrome (ORPHA:3220, very frequent)
- PTBP1 (polypyrimidine tract binding protein 1): STAD syndrome (OMIM:621495, 12/26)
- RBL2 (RB transcriptional corepressor like 2): Brunet-Wagner neurodevelopmental syndrome (OMIM:619690, 2/2)
- RHOBTB2 (Rho related BTB domain containing 2): Alternating hemiplegia of childhood (ORPHA:2131, occasional)
- RNU4ATAC (RNA, U4atac small nuclear): Microcephalic osteodysplastic primordial dwarfism types I and III (ORPHA:2636, very frequent)
- SCN2A (sodium voltage-gated channel alpha subunit 2): Alternating hemiplegia of childhood (ORPHA:2131, occasional)
- SLC1A3 (solute carrier family 1 member 3): Alternating hemiplegia of childhood (ORPHA:2131, occasional)
- SLC2A1 (solute carrier family 2 member 1): Alternating hemiplegia of childhood (ORPHA:2131, occasional)
- SPINK5 (serine peptidase inhibitor Kazal type 5): Netherton syndrome (OMIM:256500, 1/1)
- STAG1 (STAG1 cohesin complex component): intellectual developmental disorder, autosomal dominant 47 (OMIM:617635, 8/17); STAG1-related intellectual disability-facial dysmorphism-gastroesophageal reflux syndrome (ORPHA:502434, frequent)
- TGDS (TDP-glucose 4,6-dehydratase): Catel-Manzke syndrome (OMIM:616145, 3/5)
- TRPS1 (transcriptional repressor GATA binding 1): trichorhinophalangeal syndrome type I (OMIM:190350)
- UBE3B (ubiquitin protein ligase E3B): Oculocerebrofacial syndrome, Kaufman type (ORPHA:2707, frequent)
